# Nonorganic Sleep Wake Cycle Disorders

Organism: Homo sapiens
Source: DisGeNET, curated associations
Class: Mental or Behavioral Dysfunction

Associated genes (5):
- AANAT (aralkylamine N-acetyltransferase): score 0.30; CTD; 1 papers
- CRY1 (cryptochrome circadian regulator 1): score 0.30; CTD; 0 papers
- NFIL3 (nuclear factor, interleukin 3 regulated): score 0.30; CTD; 1 papers
- RORC (RAR related orphan receptor C): score 0.30; CTD; 1 papers
- BHLHE40 (basic helix-loop-helix family member e40): score 0.30; CTD; 1 papers

UMLS: C0494410
